Proteinase activated receptor 1 (F2R)
Therapeutic Target Database, successful target

Gene: F2R
Synonyms: Thrombin receptor; Proteinase-activated receptor 1; Protease-activated receptor-1; Protease activated receptor 1; PAR1; PAR-1; Coagulation factor II receptor; CF2R
Class: GPCR rhodopsin
Function: May play a role in platelets activation and in vascular development. High affinity receptor for activated thrombin coupled to G proteins that stimulate phosphoinositide hydrolysis.

Drugs by highest clinical status
Approved: Vorapaxar (antagonist)
Phase 2: E5555 (antagonist); PZ-128
Terminated: RWJ-58259 (modulator); FR-171113 (modulator)
Investigative: SCH-602539 (antagonist); RWJ-56110 (antagonist); SCH-205831 (inhibitor)
